# GO0048407 platelet derived growth factor binding

Organism: Rattus norvegicus
Source: miEAA, miRWalk GO mature

microRNAs (2):
- rno-miR-133a-3p
- rno-miR-29b-3p
